# AC161167.1

Organism: Mus musculus
Source: miEAA, NPInter mature

microRNAs (3):
- mmu-miR-183-5p
- mmu-miR-187-3p
- mmu-miR-218-5p
